AMLEXANOX
Homo sapiens, DGIdb

Targets (13):
- AR (androgen receptor): DTC
- GAA (alpha glucosidase): DTC
- HSP90AA1 (heat shock protein 90 alpha family class A member 1): TTD
- IKBKE (inhibitor of nuclear factor kappa B kinase subunit epsilon): inhibitor; GuideToPharmacology
- NFE2L2 (NFE2 like bZIP transcription factor 2): DTC
- NPC1 (NPC intracellular cholesterol transporter 1): DTC
- PDE4A (phosphodiesterase 4A): inhibitor; ChEMBL
- PDE4B (phosphodiesterase 4B): inhibitor; ChEMBL
- PDE4C (phosphodiesterase 4C): inhibitor; ChEMBL
- PDE4D (phosphodiesterase 4D): inhibitor; ChEMBL
- PKM (pyruvate kinase M1/2): DTC
- RAB9A (RAB9A, member RAS oncogene family): DTC
- TBK1 (TANK binding kinase 1): inhibitor; GuideToPharmacology
